Set: hsa-miR-548p
Species: Homo sapiens
Database: Harmonizome dataset TargetScan Predicted Nonconserved microRNA Targets
Description: microRNA 548p. microRNAs (miRNAs) are short (20-24 nt) non-coding RNAs that are involved in post-transcriptional regulation of gene expression in multicellular organisms by affecting both the stability and translation of mRNAs. miRNAs are transcribed by RNA polymerase II as part of capped and polyadenylated primary transcripts (pri-miRNAs) that can be either protein-coding or non-coding. The primary transcript is cleaved by the Drosha ribonuclease III enzyme to produce an approximately 70-nt stem-loop precursor miRNA (pre-miRNA), which is further cleaved by the cytoplasmic Dicer ribonuclease to generate the mature miRNA and antisense miRNA star (miRNA*) products. The mature miRNA is incorporated into a RNA-induced silencing complex (RISC), which recognizes target mRNAs through imperfect base pairing with the miRNA and most commonly results in translational inhibition or destabilization of the target mRNA. The RefSeq represents the predicted microRNA stem-loop. [provided by RefSeq, Sep 2009] (NCBI Entrez Gene Database, 100302288)
Link: http://www.targetscan.org/cgi-bin/targetscan/vert_70/targetscan.cgi?mirg=hsa-miR-548p
Set type: microRNA
Association: target gene-microRNA associations predicted using nonconserved miRNA seed sequences
Measurement: association by computational motif search

Genes (637):
SLC16A9, DEPDC4, KIAA0408, TMEM26, PRDX6, PBLD, DGAT2, IGSF10, WDR19, RAB31, PPP1R42, ALG6, SLC16A10, SLC25A24, ISX, DCAF16, SMIM17, GTF2H2C, MUC7, CDC23, IAPP, CCDC74A, THAP2, ANGPTL3, DEFB129,
ASB3, SNX20, MTCL3, OSMR, DNAH14, PARP14, GTF2H2C_2, CCDC74B, CASP12, RNLS, ZDHHC13, ACBD7, CTLA4, SPAG16, OSBPL1A, EVI5, ZNF626, PRF1, FOXL1, ANAPC5, SERPINB8, RIPK2, WDR35, SYBU, PLIN1,
GAS2, CASP8, SELENOP, TRPM8, FZD10, UGT3A2, USP29, SCG5, LCMT2, OR11A1, TPK1, ARMCX3, MT1G, DEPDC1, ANLN, ZDHHC17, TRIM23, GLRA3, ZNF300, ZNF160, SETX, ARMC10, TRAM1, MRAP2, FKTN,
EPHA7, LSM5, ZNF347, LONRF1, RRP15, ADAMTS6, HAUS2, BAG5, LYAR, CLEC4E, C1RL, CIAO2B, GIMAP4, FLVCR1, ANGEL2, TGDS, ZNF594, CCP110, CFAP91, DNAAF2, ARFGAP3, KICS2, NBPF3, RLIG1, KIF20B,
HOXB2, CCDC18, FITM2, ZNF22, MIS18BP1, WIPF1, KDSR, ZNF397, HACD1, LMO7, CPT2, LRRC19, SPDYA, CRISPLD2, TSLIG3A, WDR20, INTS6, FBXO5, MID1, ZNF143, TLR5, IL22RA2, KLC4, C5orf46, IQGAP2,
BLOC1S6, NSMCE3, MYC, CYP7A1, TERF2IP, CHMP2B, ERAP1, SRSF8, MYO1H, IL6ST, PLEKHG1, ATF2, ASPH, METTL14, POPDC3, ASB15, STK4, BET1, NFE2L3, TRIB2, GNG2, BOLA3, IFNA2, PTBP2, PTBP1,
PARG, LIN7C, TRMT1L, AHR, UBA2, CA5B, AMBN, PRADC1, GON7, CNOT7, RASGRP1, ENTPD1, C18orf63, OR2C3, ZC3H13, MEPE, ZC3HAV1, HHEX, AKAP17A, DLGAP1, ITGB1, C14orf39, GREM2, ITPRIPL2, TEX15,
ADTRP, CRISP1, RAB14, TUSC3, FAM177A1, PBX1, SPIN3, PUS1, MACF1, FGFBP1, PDGFC, KCNQ5, CTNNAL1, AMELX, TRA2A, TBC1D9, PPA1, ZBTB21, NEUROD4, CDK2AP1, ABHD18, RIF1, RSRC1, SCNN1G, COPA,
LSM6, NPY1R, PRKD3, PIGM, H1-0, LACTB2, FGD5, EIF2AK3, TRIM22, MRPL44, CPA4, AKIRIN2, PRR23C, CFAP20DC, PSIP1, SLC39A8, STON1, KRABD5, LCA5, ERBIN, ARGLU1, FAM241A, POLD1, C12orf60, RMI1,
ACTL6A, SUDS3, IFNA16, LATS2, CPSF1, SPIN2A, BTF3L4, SPIN2B, DACT1, EXOC5, RSU1, TDRD9, KIF5B, B3GALT5, CYP51A1, CTBS, KCTD9, TTC33, COG6, BCL10, MBLAC2, CYP26B1, RPS24, COL6A5, NIBAN1,
ZNF112, HORMAD2, SLC25A40, NGDN, PAFAH1B2, CD1A, CELF2, VMA22, ZNF169, ARPP21, TMBIM4, MAGEA2B, MRPL42, HAT1, FIBIN, ZNF33A, EXOG, RAB2B, TCEAL6, CLDN12, UPF2, EGFL8, SEC63, RLN2, SNRNP48,
NAALAD2, CREB1, ZNF793, PIGA, ZNF451, SRSF2, LACC1, EID2B, CNOT4, CFAP65, MSANTD2, CDC14A, ZC3H11A, KCNV1, ZNF17, HACE1, EIF3L, SUMO4, RUFY3, MAP4K5, SLCO1C1, CCR2, C12orf75, IL33, FBLN2,
LCTL, C8orf44, MNDA, TMA16, RBBP8, THUMPD1, LYVE1, GPR137C, TIAM2, SEPTIN10, SEC23A, DCUN1D5, NUSAP1, MAGEA2, PTPRB, ZNF326, PTPRM, CD96, CGNL1, PLEKHA5, SLC5A7, A4GNT, G6PC2, ZNF33B, BPTF,
FNIP2, FGF8, ZEB1, LIN28A, PROM2, DUT, ITGB4, SUPT7L, PSMD4, CEBPZ, ARHGAP45, VTI1A, C6orf47, RAC2, CCNF, TAF7, POLR1F, ZNF547, ANKRD55, MTMR11, RNPS1, MAGEB3, ZFR, FBXO4, TOR1AIP2,
CNTN4, CLASP2, PBK, KIAA2013, SYTL4, SEMA3D, DEGS1, LEF1, SMARCA2, NANOG, ICA1L, EPPIN, LEKR1, FAM174A, CDH12, IGF2BP1, RPL18, PCDH10, CYP1A1, PUS7L, CATSPERT, GRAMD2A, DIP2A, ASB5, MAGEH1,
ZNF546, IL18R1, TMLHE, AMELY, IKZF5, RABL6, ZNF502, SATB1, LAMTOR5, RBBP5, AK3, SLC37A3, PABIR2, PREPL, MATN3, GAB3, TUBE1, FBXO30, UGDH, ANKRD7, MRPS10, TMPRSS11F, RAB18, PCDHB14, FRAS1,
PDGFRA, ZNF532, DDX43, TSEN34, GCM2, SLC60A2, NR3C1, TMEM59, MLH3, ZMYND12, LRBA, CEP85, PHF14, THBS1, SCD5, ZFC3H1, HSPH1, OR7A5, GPLD1, RGMB, SLC9C2, SPTA1, PILRB, KL, KCNJ5-AS1,
COL3A1, B3GLCT, TDRKH, CCDC39, RP2, FAM169A, CNTD1, MMP16, STMP1, DET1, SH3KBP1, ZNF772, API5, HERC4, FAM135A, CLIC4, CHMP3, TMEM101, VASN, SH3BGRL, FCGR2C, NTRK2, ASXL3, GOLGA8A, GPRASP3,
PRKAR2B, TPRG1, ADPRHL1, PTPRR, POC1B, CASD1, BBS2, CSDE1, ARF4, ARPP19, POLR2M, LRIT3, NRIP1, SPATA2, ATAD1, RDX, SNRPD1, USP9X, TRIM2, GCOM1, LYRM9, SMARCC1, ARL8A, TMED7-TICAM2, CTCF,
H2AZ2, PJA2, FGF2, MAST4, DNAJB6, IQCJ, PPP3R2, TICAM2, CD36, TMEM220, RHEB, RNF103-CHMP3, UFM1, SP100, ERLIN1, SMURF2, PAIP2B, ZBED2, CADPS, COL4A5, LRTM1, BANK1, POGLUT3, AKR1C2, SDHAF3,
CXCL5, SLC9A9, CTH, CNOT6, PKHD1, HNRNPD, IFT70B, GRM6, TMEM245, CDC50A, CLDN22, CCDC125, SNAP29, C2orf42, MFAP5, STRAP, ZNF26, TYMS, WTAP, PMP22, ATXN7, IFI44L, C4BPA, FGB, GAPT,
NMNAT3, GPBP1, DAPK1, QKI, SAXO6, STK35, EPB41L4A, NGLY1, APH1B, AMMECR1L, CD9, GRIA3, ARVCF, MBNL2, MIER1, PAN3, SLC2A2, WNT11, CD55, LCP2, KRTAP19-3, SLC25A15, PNRC1, PIN4, TJP1,
CMPK2, MICU1, TDRP, VPS26A, IFT70A, TMEM123, VSNL1, KRTAP4-6, DLC1, BARX2, TRIM9, CTTNBP2, ZNF260, STK3, B4GALNT4, TMEM169, AFTPH, ALDH5A1, UBE2D1, TMEM237, NCAM2, DPM1, SUV39H2, C1orf116, PTGDR2,
TMEM201, MAGEB6, PXT1, EXO1, LCLAT1, QNG1, CARD8, LURAP1L, SPDYE5, DNAJB14, EIF2AK2, PDLIM5, MYNN, ZCCHC10, PRRT3, UAP1, DDX51, MS4A7, TMPO, C2orf69, RSRC2, TRMT10A, DIP2C, FUNDC2, IKZF2,
DTD2, SEC22A, RPIA, KLRF1, CCNA2, PTGS2, DDX20, CCT5, YIPF5, C10orf88, RO60, HIPK1, AKAP1, GBE1, POU4F2, AP3M2, CPNE3, RBKS, OOEP, FBXO3, PRSS12, RHOB, UNC80, BTF3, ZFX,
CAP2, LAMP3, TENT2, MRGBP, ZNF35, WASF3, NEUROD1, RNASE9, TLL1, FAM3C, FSTL5, CCDC97
